# D-Norepinephrine d-bitartrate

Organism: Homo sapiens
Source: DSigDB
Evidence: text mining of abstracts

Genes named with it (190):
- AATF: PMID 23524625, 23878363, 22807646, 21543266, 23887290, 19897000
- ABAT: PMID 20599923, 24945771, 20553996, 19862476, 19862476, 20332196
- ABCA1: PMID 21498515, 20075153, 24231057, 22261351, 23085339, 21524690
- ACE: PMID 24507583, 20113315, 22495165, 19566844, 22964765, 20346182
- ACHE: PMID 21731077, 20837887, 24100926, 23461849, 21516037, 20560995
- ACKR5: PMID 20419163, 20132473, 23543756, 21129451, 21963947, 21963947
- ACP2: PMID 24841820, 21299895, 23336397, 21261594, 25071591, 23742775
- ADCY8: PMID 22426196, 22863929, 23726959, 24464905, 23570239, 21039464
- ADM: PMID 20722671, 21796411, 23487485, 22626578, 20094056, 23525530
- ADRA1A (adrenoceptor alpha 1A): PMID 20618829, 21692880, 19918262, 20466037, 23796237, 20235428
- ADRA2A: PMID 20731965, 23609393, 21325151, 22805283, 22805283, 21628343
- AGRP: PMID 22824756, 24269538, 23916912, 23538212, 23469282, 19931559
- AGT: PMID 20100996, 22350354, 22031522, 22193868, 22863929, 19717492
- AGTR1: PMID 23364339, 22083161, 20962112, 22494993, 24908908, 21729992
- AKR1B1: PMID 21271819, 19834749, 22006688, 21168430, 21168430, 22688722
- ALB: PMID 22182345, 22052030, 21824281, 23194432, 21839270, 22322237
- ALDH1B1: PMID 21073636, 22761303, 22761303, 20697027, 20697027, 24696042
- AMY2A: PMID 21740976, 22954623, 24010080, 23658640, 23131613, 22289045
- ANG: PMID 22031522, 22031783, 20702798, 23253180, 22322975, 21106912
- APP (amyloid beta precursor protein): PMID 20850464, 22527793, 19900506, 21129451, 23063647, 20144675
- ARTN: PMID 24157933, 22529816, 22529816, 24020973, 21254923, 19533679
- ATP1B1: PMID 19823772, 21482157, 23648157, 20090555, 22984246, 23553674
- ATP8A2: PMID 22351638, 24058188, 23478101, 22319963, 22301861, 21098390
- AURKB: PMID 20410872, 21848869, 23530669, 19891736, 24799612, 22280833
- AVPR1A: PMID 20118201, 20118201, 23042188, 23121213, 24829502, 22484835
- BCL2: PMID 23714242, 21347840, 21439382, 20374255, 21401606, 20868657
- BDNF-AS: PMID 22823389, 22823389, 23268729, 23266320, 24622829, 22134693
- BFAR (bifunctional apoptosis regulator): PMID 20643076, 24744472, 24614156, 22013013, 22458330, 23348742
- BMAL1: PMID 24681283, 23394803, 20595783, 22119060, 21524690, 21491159
- BORA: PMID 23968815, 21277334, 21041417, 24251803, 19948149, 20560996
- CA3: PMID 23178910, 21254303, 21733240, 20149268, 24846417, 21978916
- CACNA1S: PMID 24212125, 22120178, 21810189, 21810189, 22226998, 24107733
- CALCA: PMID 23714242, 23264683, 20650306, 22626578, 24410801, 24746612
- CASP3: PMID 20331606, 20888879, 21076901, 20661185, 24863428, 21457994
- CBL: PMID 21585347, 22912368, 23226462, 22957269, 20647690, 20651824
- CBX8: PMID 24222669, 20715173, 21540292, 21540292, 22655045, 22655045
- CCK: PMID 20088909, 20332196, 21899090, 23297238, 20680358, 20680358
- CD4 (CD4 molecule): PMID 21215526, 23811546, 20800673, 24398391, 23507624, 24690491
- CD52: PMID 20809213, 21098897, 24937739, 22171087, 22192599, 22683622
- CFB: PMID 24058188, 21950213, 23808809, 22726348, 23701339, 23825335
- CFD: PMID 24106474, 22796428, 20639130, 23303075, 20419163, 23015542
- CLLS2 (Disrupted in B-cell neoplasia): PMID 20096955, 21048893, 23962674, 22754515, 20028809, 22445279
- CNR1: PMID 20727879, 20602088, 22426202, 22426202, 24853577, 24870806
- COMT: PMID 22371619, 23613844, 20139013, 21695287, 19941049, 20510373
- COX8C: PMID 21307324, 21537904, 21252600, 23880329, 24014677, 19346281
- CP: PMID 22575542, 22212595, 22212595, 22035068, 22035068, 24687133
- CSF2: PMID 21777827, 23796235, 24205443, 24244449, 20349426, 22231311
- CSF2RA: PMID 21412183, 22719809, 23662479, 24297249, 21298199, 24002328
- CXCL12: PMID 21135043, 23478410, 21494253, 20392229, 20392229, 21994039
- CYBB: PMID 24482680, 22198908, 21246206, 23762494, 20651824, 20651824
- CYGB: PMID 21840145, 21401511, 20383344, 23965782, 22749902, 20716692
- CYP2C8: PMID 21840145, 23965782, 24452743, 19912274, 22749902, 21366359
- CYREN: PMID 23167968, 22025234, 24600370, 20592600, 20139013, 21553005
- CYSLTR2 (cysteinyl leukotriene receptor 2): PMID 23689525, 24194774, 24663151, 20002104, 22261894, 24120658
- DDC: PMID 22521420, 22739379, 23276884, 22934574, 24925409, 23508458
- DDR2: PMID 20445065, 19329551, 24386355, 20140799, 21461239, 21682663
- DECR1: PMID 24068047, 20019328, 20432431, 23570732, 21295134, 22128221
- DLX3: PMID 22912815, 24161285, 24780611, 22480387, 22480387, 21246047
- EDN1: PMID 22792506, 22792506, 20981430, 21382435, 24048293, 24048293
- EGF: PMID 20448147, 23805714, 23948306, 24554716, 22837346, 20666650
- EGFR: PMID 22724583, 24554716, 24607627, 20087855, 23688012, 23688012
- EPHB2: PMID 21293101, 22374387, 20037575, 23664835, 20650329, 23640968
- ESR1: PMID 23219795, 23872383, 24290296, 22426161, 23445569, 20348154
- ESR2: PMID 21542023, 20348154, 21807569, 24877590, 22901010, 22314897
- F3: PMID 24108660, 22458330, 24917599, 24241495, 23134525, 22439205
- F9: PMID 22730857, 20380858, 22971348, 23955184, 21156805, 21748908
- FOXC1: PMID 21921634, 20650306, 21272571, 24411269, 25090640, 21796124
- GAD2 (glutamate decarboxylase 2): PMID 24374659, 22072614, 22038573, 25093893, 21955519, 24269337
- GCG: PMID 22350211, 23663526, 24727435, 23194474, 21099335, 20486330
- GCH1: PMID 23279008, 23317798, 22615706, 21148479, 24317346, 20196695
- GDF15: PMID 21456501, 21738056, 20810473, 24406781, 23382327, 22234076
- GFAP (glial fibrillary acidic protein): PMID 23601810, 20302888, 20164362, 22115899, 22155404, 20098750
- GGH: PMID 20823664, 21399959, 22638833, 21564452, 22803098, 21039902
- GJA1: PMID 22561302, 21173226, 21936631, 21936631, 23411811, 23209825
- GLUD1: PMID 23299341, 22982783, 20371665, 20371665, 24466223, 21262951
- GNE: PMID 19880537, 22999927, 22372951, 20051627, 22790687, 21241805
- GPX1: PMID 22268709, 22664506, 22547510, 20604840, 23979727, 22668245
- GRK2: PMID 23689525, 22261894, 20351116, 20677219, 24769100, 21547520
- GRM2: PMID 22487171, 20037575, 21965192, 21746789, 21487651, 22771975
- HBB: PMID 21952598, 25079573, 22732278, 23843085, 24876357, 24716510
- HESX1: PMID 23558806, 24095868, 21256854, 23664835, 24554716, 20832411
- HTR1B (5-hydroxytryptamine receptor 1B): PMID 23221401, 23499706, 23745670, 20472767, 24581211, 23986541
- HTR2A: PMID 20942998, 23665050, 24557501, 20331882, 23764892, 21601292
- HTR2B: PMID 22192599, 20840530, 20374255, 22379873, 24189440, 20472767
- HTR2C: PMID 23499706, 21228608, 23602950, 23978391, 24780611, 24766542
- HTR3A: PMID 22401957, 21525362, 23415734, 23636303, 22424692, 24887968
- HTR4: PMID 21694622, 19939862, 23740835, 23665050, 20002104, 22717062
- HTT: PMID 19949983, 23892272, 23347683, 21458259, 23798435, 20974189
- ICAM1: PMID 20135060, 21352518, 21352518, 20524715, 20519073, 19857486
- IFNAR1: PMID 24808998, 21269586, 22504763, 21907406, 21748516, 20146024
- IFNG: PMID 21781612, 23029049, 22798210, 20048196, 21391412, 21391412
- IGFBP1: PMID 23478410, 20511128, 22454287, 21550986, 19821225, 20421430
- IGLL1: PMID 20689910, 22248752, 21788009, 21787466, 24238217, 23763663
- IGLL2P: PMID 22855557, 23707643, 21555377, 23280025, 23827555, 20571875
- IL10 (interleukin 10): PMID 21574854, 23497734, 23661988, 23524894, 23524894, 19923852
- IL1B: PMID 20134193, 20142564, 20142564, 19818755, 19818755, 20004705
- IL2: PMID 22166852, 21186063, 21186063, 21508238, 21127346, 21127346
- IL27: PMID 24528439, 24143371, 23507624, 24585465, 21683614, 23499051
- IL4: PMID 24504147, 22101429, 22101429, 23811546, 20031236, 24143371
- IL6: PMID 21600698, 21382435, 21574854, 23740369, 20044210, 23497734
- INS: PMID 22828385, 21113641, 20039257, 21792353, 22907674, 22193868
- INSR: PMID 24292719, 20186550, 21273413, 24888351, 21491159, 22691550
- IRF6: PMID 21893976, 23076874, 23548902, 22721620, 23457552, 21997262
- ISYNA1: PMID 20302888, 21317421, 21273786, 21439382, 22585450, 21098870
- KNG1: PMID 24113503, 21420742, 22306444, 22429683, 22791204, 21518968
- LCN2: PMID 24386830, 23291730, 22513004, 22513004, 22513004, 22513004
- LDHA: PMID 21962925, 20170612, 20524715, 21959601, 21542899, 23088918
- LEP: PMID 20036647, 22192683, 25050815, 21778216, 20212497, 21138811
- LRSAM1: PMID 22971333, 23735146, 22406977, 19841897, 24167357, 20546598
- MADD: PMID 22706789, 23268986, 24396707, 20547474, 21681478, 23224622
- MAOA: PMID 20353885, 22971542, 22948532, 21302344, 19894083, 21114364
- MAOB: PMID 21318020, 24717983, 22971542, 22366432, 22948532, 21699270
- MAPK3: PMID 22405824, 24157933, 21293101, 20434527, 22026649, 20935206
- MMP2: PMID 22914642, 22914642, 23288783, 24194850, 24194850, 24670922
- MMP9: PMID 23614111, 23288783, 19724290, 24642842, 24116115, 24670922
- MPO: PMID 22314795, 21683077, 20640440, 21997262, 21491557, 22959885
- MRPL23: PMID 20622073, 20420875, 23000061, 22001247, 19152986, 20079841
- MTG1: PMID 21444630, 21742019, 21464936, 23662479, 23457032, 21496606
- MTOR: PMID 23692754, 21746789, 20543991, 22454287, 23462230, 24863428
- MTR: PMID 22652162, 23074017, 23246200, 22272817, 19958817, 19957206
- NDOR1: PMID 24322588, 22040728, 23996611, 22155208, 22723698, 22068228
- NELFCD: PMID 24036270, 21982757, 23204981, 19957206, 23754283, 21197535
- NGF (nerve growth factor): PMID 22998954, 22823389, 21784134, 23843937, 23125211, 20529591
- NONO: PMID 21613371, 21498420, 21929764, 21091458, 24089002, 20118201
- NPPB: PMID 20888651, 24621878, 21884030, 20832411, 20428417, 21912122
- NPY: PMID 20096362, 23346371, 22513746, 23408385, 25039112, 25061562
- NR3C1: PMID 19800019, 23266320, 20403087, 21416484, 21736888, 22709719
- NR3C2 (nuclear receptor subfamily 3 group C member 2): PMID 23364339, 23096235, 20403087, 20403087, 21416484, 22900007
- OPTN (optineurin): PMID 22426196, 23277434, 20637710, 21574964, 23736659, 20826776
- OXTR (oxytocin receptor): PMID 20554931, 20554931, 20403087, 20149890, 20149890, 22353547
- P2RY2: PMID 21195750, 21195750, 23263239, 20332182, 22013977, 19074531
- PHETA1: PMID 23225812, 22918625, 21147164, 22579288, 21371452, 21586652
- PITX2: PMID 20042730, 22754533, 21609470, 20633611, 24205074, 20193660
- PLAT: PMID 20922361, 22964765, 23552507, 23134525, 22892913, 22439205
- PLAU: PMID 23843937, 21317437, 23227251, 23443926, 23443926, 24126345
- PLXNA3: PMID 23271752, 21717496, 21884959, 22086746, 20876737, 22855557
- PNPLA3: PMID 24195624, 23292715, 24095868, 24922755, 21431424, 24571423
- POLD4: PMID 23174823, 21862727, 21590324, 23443926, 21498515, 23985701
- POMC: PMID 21178981, 23684123, 22893842, 25059064, 20158297, 20096362
- PPARG: PMID 21704393, 20508839, 25007164, 24324963, 20830305, 22166418
- PPIG: PMID 21310612, 24369179, 23342762, 23905404, 24051135, 23924605
- PPT1: PMID 19958076, 21263127, 21858052, 23593933, 23903684, 21256875
- PRDX2: PMID 24193372, 21828176, 23963302, 24841820, 22323706, 22285480
- PRL: PMID 20673300, 20530591, 23461195, 21540072, 23214269, 22488284
- PRRT2: PMID 23389830, 21173226, 22367505, 20733009, 21123755, 20130120
- PTGS1: PMID 21273786, 23209788, 21262224, 21537904, 20082610, 24014677
- PTH: PMID 21740454, 22538810, 21756942, 21756942, 21756942, 22784385
- PVALB: PMID 24583830, 21905124, 24215978, 21446356, 23557710, 23426667
- REG3A: PMID 22543094, 20924561, 19912474, 23270714, 23187902, 21731073
- RHO: PMID 22040923, 22808491, 21901314, 20585202, 21212534, 23648207
- RNASEH2A: PMID 22364229, 19538471, 20851100, 24519125, 20170659, 21372692
- RNLS: PMID 22626958, 21297953, 23530612, 24599883, 22172866, 21996211
- ROCK1: PMID 22948674, 23389830, 21720764, 22375910, 22351634, 22322975
- ROS1: PMID 21494253, 21273786, 24966386, 21460197, 23209825, 23393607
- RYR1: PMID 21463021, 22140050, 21368121, 20348945, 22484014, 22784385
- SAA1: PMID 22954623, 22116378, 23968815, 22289045, 21853613, 23394872
- SCD: PMID 23648157, 22539768, 21465281, 20116455, 22582116, 20170612
- SERPINB2: PMID 22964765, 22892913, 22439205, 22071631, 22071631, 21912122
- SGSM3: PMID 20934301, 21600104, 19756505, 24913342, 23652235, 22164399
- SH2D3C: PMID 23297238, 22155404, 24252118, 23557710, 23209825, 24893293
- SHBG: PMID 23710544, 22025234, 23817496, 22700649, 20850488, 23648157
- SLC18A1: PMID 23573890, 23160224, 19954741, 21308797, 22615537, 23035889
- SLC18A2: PMID 23573890, 23160224, 24025942, 20715153, 24239562, 21046458
- SLC22A2: PMID 21769100, 24246570, 24246570, 24657329, 24657329, 20170649
- SLC22A3: PMID 21068324, 21068324, 24471494, 25020150, 20402963, 24246570
- SLC25A20: PMID 21401123, 20054523, 22319963, 21870502, 22393749, 20876870
- SLC6A3: PMID 24012181, 19949983, 22251891, 21153806, 20597489, 20466749
- SLC7A1: PMID 21979298, 23035889, 24910858, 21947470, 24681257, 21799125
- SNAP25: PMID 21401123, 20643776, 20088618, 23341457, 20478367, 22311984
- SOD1: PMID 22006090, 21993346, 23114721, 24239639, 22166418, 22198908
- SST: PMID 20799661, 20817353, 21916253, 21099335, 20589236, 24215978
- SSTR4: PMID 24058067, 24269973, 21717496, 21717496, 22218095, 20235532
- STYXL1: PMID 22196866, 23747610, 20599586, 20678524, 24323523, 21625389
- TAAR1: PMID 22483291, 21210285, 22763617, 22763617, 21999189, 24275046
- TACR1 (tachykinin receptor 1): PMID 22042746, 20668055, 23979140, 23994276, 22178186, 23622404
- TACR2: PMID 23732652, 23478410, 22658977, 21494253, 21397212, 21563886
- TAS2R62P: PMID 20850464, 21129451, 20144675, 20144675, 24966384, 24966384
- TFF3 (trefoil factor 3): PMID 22808904, 21127346, 24887726, 23134525, 22439205, 22610188
- TGM2: PMID 20448147, 20448147, 24863408, 24863408, 22837346, 22837346
- THOC1: PMID 20875452, 20920575, 21641009, 20576361, 21757327, 21605631
- TLR4: PMID 23874864, 23874864, 21109260, 21822148, 21822148, 22253759
- TNF: PMID 24561218, 23886864, 20044210, 20117167, 21781612, 20932703
- TRAPPC9: PMID 23611293, 23611293, 24861600, 21195750, 20599400, 23245577
- TRH: PMID 20799661, 21525632, 21916253, 21718733, 21718733, 21266205
- TSPAN1: PMID 22954144, 22414636, 23103792, 21963948, 23172922, 23084899
- VEGFA: PMID 22095979, 24077326, 23303344, 23871390, 24428973, 23065569
- VIP: PMID 23346371, 24108336, 24095113, 23830249, 21457994, 20448028
- VTRNA1-1: PMID 21883148, 24250792, 23620694, 22216270, 24076186, 20407214
- VWF: PMID 22627582, 23736659, 21748908, 23134525, 22439205, 24812562
- WDTC1: PMID 23548902, 23275168, 22178987, 22128221, 21542899, 23182978
